Organism: Homo sapiens
Source: DisGeNET, all sources
Class: Disease or Syndrome

Score 0.3 or more (10):
- RYR2 (ryanodine receptor 2)
- CALM1 (calmodulin 1)
- TRDN (triadin)
- CASQ2 (calsequestrin 2)
- TECRL (trans-2,3-enoyl-CoA reductase like)
- KCNJ2 (potassium inwardly rectifying channel subfamily J member 2)
- CALM2 (calmodulin 2)
- CALM3 (calmodulin 3)
- ANK2 (ankyrin 2)
- KCNE1 (potassium voltage-gated channel subfamily E regulatory subunit 1)

Score 0.1 to 0.3 (2):
- FKBP1B (FKBP prolyl isomerase 1B)
- TRDN-AS1 (TRDN antisense RNA 1)

Score below 0.1, mostly text-mined (19):
- KCNH2 (potassium voltage-gated channel subfamily H member 2)
- KCNQ1 (potassium voltage-gated channel subfamily Q member 1)
- SCN5A (sodium voltage-gated channel alpha subunit 5)
- ARVD3 (arrhythmogenic right ventricular dysplasia 3)
- ASPH (aspartate beta-hydroxylase)
- CACNA1S (calcium voltage-gated channel subunit alpha1 S)
- KRIT1 (KRIT1 ankyrin repeat containing)
- CTRL (chymotrypsin like)
- FXN (frataxin)
- CNTN3 (contactin 3)
- RYR1 (ryanodine receptor 1)
- SCN10A (sodium voltage-gated channel alpha subunit 10)
- PICALM (phosphatidylinositol binding clathrin assembly protein)
- AIP (AHR interacting HSP90 co-chaperone)
- SNAP91 (synaptosome associated protein 91)
- KCNE2 (potassium voltage-gated channel subfamily E regulatory subunit 2)
- CAMKMT (calmodulin-lysine N-methyltransferase)
- CAVIN1 (caveolae associated protein 1)
- THEM5 (thioesterase superfamily member 5)

Disease: VENTRICULAR TACHYCARDIA, CATECHOLAMINERGIC POLYMORPHIC, 1 (disorder)
UMLS: C1631597
